# meiotic

Organism: Homo sapiens
Source: Harmonizome dataset GeneRIF Biological Term Annotations
Set type: biological term
Association: gene-biological term associations from literature-supported statements describing functions of genes
Measurement: association by literature curation

Genes (48):
ABL1 ATRX AURKC BMP4 BOLL CCNA1 CCNB1 CDK1 CDKN1C CMTM2 CPEB4 CYP26B1 DMC1 DYNC1H1 EPCAM FANK1 FBXO5 FMN2 GNAS H2AX HFM1 IL17A KLHDC3 MEIOB MOS
NANOG NANOS1 NBN NF1 PARP2 PGAM4 PLK1 POU5F1 PRDM9 RAD51AP1 RPA1 SEPTIN12 SLX4 SPATA17 SUMO1 SUN5 SYCP3 TP53 TSPY1 UBR2 WNT3A ZAR1 ZFP42
